# aspartate-tRNA(Asn) ligase activity

Organism: Macaca mulatta
Source: Gene Ontology annotations
Aspect: molecular function
Evidence codes: IEA electronic annotation

Catalysis of the reaction: tRNA(Asx) + L-aspartate + ATP = aspartyl-tRNA(Asx) + diphosphate + AMP.

Genes annotated directly (1):
- DARS2 (aspartyl-tRNA synthetase 2, mitochondrial): enables, IEA

Identifier: GO:0050560
Synonyms: aspartate-tRNAAsn ligase activity
Parent terms: is a aminoacyl-tRNA ligase activity
